microRNA set: sebaceous gland development
Species: Homo sapiens
Database: miEAA, miRPathDB GO Biological process mature

microRNAs (4):
hsa-miR-130a-3p, hsa-miR-154-5p, hsa-miR-18a-5p, hsa-miR-4539
